# PMC4483595 F1

Organism: Homo sapiens
Source: Enrichr library PFOCR Pathways 2023
Set type: genes read from a pathway figure of a published paper
Resource: https://pfocr.wikipathways.org/

Genes (16):
- C2 (complement C2)
- C3 (complement C3)
- C4A (complement C4A (Chido/Rodgers blood group))
- C4B (complement C4B (Chido/Rodgers blood group))
- C5 (complement C5)
- C6 (complement C6)
- C7 (complement C7)
- C9 (complement C9)
- CD59 (CD59 molecule (CD59 blood group))
- CD59B
- CR1 (complement C3b/C4b receptor 1 (Knops blood group))
- FH (fumarate hydratase)
- FLNB (filamin B)
- MASP1 (MBL associated serine protease 1)
- MASP2 (MBL associated serine protease 2)
- TCN1 (transcobalamin 1)

Study: PMC4483595
